Organism: Xenopus laevis
Source: Alliance of Genome Resources disease annotations
Evidence codes: IEA electronic annotation

Associated genes (2):
- acox1.S: implicated via orthology, IEA based on ACOX1 (Hsa)
- acox1.L: implicated via orthology, IEA based on ACOX1 (Hsa)

Disease: peroxisomal acyl-CoA oxidase deficiency
A peroxisomal disease that is characterized by hypotonia and seizures in the neonatal period and neurological regression in early infancy that has material basis in homozygous mutation in the ACOX1 gene on chromosome 17q25.1.
Identifier: DOID:0050797
Synonyms: ACYL-COA OXIDASE DEFICIENCY; peroxisomal acyl-coenzyme A oxidase; pseudoneonatal adrenoleukodystrophy; straight-chain ACYL-COA oxidase deficiency
Parent terms: is a autosomal recessive disease; is a adrenoleukodystrophy; is a lipid metabolism disorder; is a peroxisomal disease
